# bone callus

Organism: Danio rerio
Source: ZFIN single-gene phenotypes, by affected structure or process
Aspect: zebrafish anatomy

Temporary regenerating structure wider than the original bone composed of osteoblast and mineralized tissue that replaces the fibrocartilagenous callus at a bone fracture site. The bone callus is eventually remodeled to be the width of the surrounding bone.

Genes whose perturbation gives this phenotype (1):
- ctsk (cathepsin K): (protruding out of vertebra) WT + CRISPR1-ctsk + CRISPR2-ctsk ZDB-PUB-210902-3

Identifier: ZFA:0005941
Parent terms: is a anatomical entity; is a regenerating tissue
